# regulation of synapse structural plasticity

Organism: Drosophila melanogaster
Source: Gene Ontology annotations
Aspect: biological process
Evidence codes: IMP mutant phenotype

Any process that modulates the frequency, rate or extent of synapse structural plasticity. Synapse structural plasticity is a type of cytoskeletal remodeling; this remodeling is induced by stimuli that can lead to long term potentiation and it can be activity-dependent or -independent. Examples of cytoskeletal changes include the formation of new spines and increase in spine size; this can be accompanied by the insertion of greater numbers of glutamate (or other neurotransmitter) receptors into the post-synaptic membrane.

Genes annotated directly (3):
- Atx2 (Ataxin-2): involved in, IMP PMID:21795609
- Fmr1 (Fragile X messenger ribonucleoprotein 1): involved in, IMP PMID:19738924
- Pi3K92E (Phosphatidylinositol 3-kinase 92E): involved in, IMP PMID:22954894

Identifier: GO:0051823
Synonyms: regulation of synaptic structural plasticity
Parent terms: is a regulation of synapse organization
